Organism: Xenopus tropicalis
Source: Alliance of Genome Resources disease annotations
Evidence codes: IEA electronic annotation

Associated genes (1):
- thra (thyroid hormone receptor alpha): implicated via orthology, IEA based on THRA (Hsa)

Disease: congenital nongoitrous hypothyroidism 6
A congenital hypothyroidism that has material basis in heterozygous mutation in the THRA gene on chromosome 17q21.1.
Identifier: DOID:0070128
Synonyms: CHNG6; THRA-related condition
Parent terms: is a autosomal dominant disease; is a Congenital Nongoitrous Hypothyroidism
